pheochromocytoma/paraganglioma syndrome 4
Danio rerio, Alliance of Genome Resources disease annotations

A paraganglioma characterized by the development of neuroendocrine tumors, usually in adulthood that has material_basis_in heterozygous mutation in the SDHB gene, which encodes the iron sulfur subunit of succinate dehydrogenase, on chromosome 1p36.

Identifier: DOID:0061219
Synonyms: carotid body tumors and multiple extraadrenal pheochromocytomas; familial extraadrenal pheochromocytoma; MULTIPLE HEAD AND NECK PARAGANGLIOMAS; Paragangliomas 4; PARAGANGLIOMAS, HEREDITARY EXTRAADRENAL; PGL4
Parent terms: is a Hereditary Paraganglioma-Pheochromocytoma Syndromes
Evidence codes: IEA electronic annotation

Associated genes (1):
- sdhb (succinate dehydrogenase complex, subunit B, iron sulfur (Ip)): implicated via orthology, IEA based on SDHB (Hsa)
